# immature hair cell anterior macula

Organism: Danio rerio
Source: Alliance of Genome Resources curated wild-type expression
Aspect: zebrafish anatomy

A hair cell which is immature and located in the anterior macula. It  will develop into a hair cell of the anterior macula.

Genes expressed here (5):
- dla (deltaA): (Pharyngula:Prim-15, RNA in situ) PMID:10572043
- dlb (deltaB): (Pharyngula:High-pec, RNA in situ) PMID:9806913; (Pharyngula:Prim-15, RNA in situ) PMID:9806913
- dld (deltaD): (Pharyngula:Prim-15, RNA in situ) PMID:10572043
- jag2b (jagged canonical Notch ligand 2b): (Larval:Day 4, RNA in situ) PMID:9806913
- sox2 (SRY-box transcription factor 2): (Hatching:Long-pec, RNA in situ) PMID:20025865

Identifier: ZFA:0001098
Synonyms: immature sensory hair cells anterior macula
Parent terms: is a hair cell; part of immature anterior macula
